# ABplappa

Organism: Caenorhabditis elegans
Source: Alliance of Genome Resources curated wild-type expression

embryonic cell

Genes expressed here (4):
- ten-1 (EGF-like domain-containing protein;Teneurin-1;Tox-GHH domain-containing protein): (Nematoda Life Stage, in situ reporter) PMID:15936327
- hlh-2 (Helix-loop-helix protein hlh-2): (Nematoda Life Stage, immunohistochemistry) PMID:9187144
- egl-18 (Putative transcription factor egl-18): (Nematoda Life Stage, in situ reporter) PMID:11532911
- elt-6 (Transcription factor elt-6): (Nematoda Life Stage, in situ reporter) PMID:11532911

Identifier: WBbt:0006095
Parent terms: is a embryonic cell
